FMN adenylyltransferase activity
Sus scrofa, Gene Ontology annotations

Catalysis of the reaction: ATP + FMN = diphosphate + FAD.

Identifier: GO:0003919
Synonyms: ATP:FMN adenylyltransferase activity
Parent terms: is a adenylyltransferase activity
Aspect: molecular function
Evidence codes: IBA biological aspect of ancestor; IEA electronic annotation

Genes annotated directly (1):
- FLAD1 (flavin adenine dinucleotide synthetase 1): enables, IEA; IBA
